# pemphigus vulgaris

Organism: Mus musculus
Source: Rat Genome Database disease ontology annotations
Evidence codes: IAGP association of genotype and phenotype; ISO sequence orthology

A pemphigus characterized by autosomal dominant blisters and erosions on the skin and mucous membranes erosions cause by autoantibodies to intercellular cement substance.

Genes annotated directly (2):
- Dsg3 (desmoglein 3): IAGP from MouseDO
- H2-Ab1 (histocompatibility 2, class II antigen A, beta 1): ISO PMID:28197992

Identifier: DOID:0060851
Synonyms: familial pemphigus vulgaris
Parent terms: is a pemphigus
